OCILY18
Homo sapiens, Harmonizome dataset DepMap CRISPR Gene Dependency

Diffuse Large B-Cell Lymphoma, NOS cell line (Cancer Dependency Map)

Link: https://depmap.org/portal/cell_line/ACH-001616
Set type: cell line
Association: gene-cell line associations by sensitivity of cell line to gene knockdown
Measurement: relative cell proliferation

Genes (785):
TMEM131L, TBL1X, MBOAT7, ERGIC3, AGPAT4, TMCC1, ADIPOR1, FOXP1, PLA2G15, MFSD2A, TMEM164, TOP2B, DNAJC3, EPN1, PTEN, LAPTM5, UBE2J1, KRIT1, SEC14L1, LCLAT1, BLTP1, ERGIC2, ETS1, PIP4P1, HERPUD1,
RUNX1T1, PIK3C2A, AGFG1, SERAC1, H1-5, GSS, SIK3, SNX18, CCM2, MFAP3, PDCD10, CD79B, CD81, SYK, WDR81, KLHL28, RERE, RABL3, MMD, SLC71A1, COL11A2, LDLRAP1, HMGB2, AFTPH, ST3GAL2,
ALG3, ITSN2, RNASEH2B, BRWD3, LYN, ATF6, MKNK1, FOXO1, ADIPOR2, TCF4, UBXN7, CREB1, CD19, ACOT8, RXRB, SPPL2A, STK4, SCOC, ADNP2, ELF1, EPS15L1, AGPAT5, FRYL, ALG9, SVOPL,
RHOH, GDI2, ANKRD54, ZNF281, ST6GAL1, SPI1, STMN1, ZMYM3, MEF2B, DNAJC16, PCIF1, RBM38, PRKCE, AGPAT1, ATG101, ARMH3, SLC7A11, PEDS1, AP1M1, CA13, PPP1R3C, PICALM, GAS2L3, BCL6, PAPOLA,
TXNIP, BEND3, TLCD3A, PAX5, HILPDA, HDIP1, TMEM147, SLC12A9, DENND4A, LARP4B, YWHAB, TCF3, FLVCR1, GCLC, RAB14, CD79A, MPI, RAB5IF, BCOR, PIM2, NRSN2, TMEM208, LGALS16, MGP, SEL1L,
KDM5A, RUNX1, NCLN, EDEM1, SMAD7, GPR83, L3MBTL3, SREBF2, SLC30A6, TAF15, CABIN1, MFHAS1, ZNF639, CCR1, WASHC4, PXK, POU2AF1, PSG1, ALAD, PON2, RC3H1, WDR91, CLEC1B, ZNF556, OR2H2,
MAML1, AHDC1, DNAJA2, NFKBIA, SELENOT, ENPP5, PRR12, CHD3, AUP1, EBF1, OR10A2, DPH5, RIMS1, PRKCSH, PEX7, SELENOI, NKTR, FCHSD2, HEATR5B, ATP11B, PKN1, CLCN3, GPR78, PDIK1L, STEAP3,
PTPRCAP, IGFL4, CIMIP4, PAN2, TBC1D20, CCDC47, UBL7, DCC, PTCHD4, ANGPTL2, VKORC1L1, OR8G5, USP34, DYRK1A, PHF13, PIM1, FOXD3, TPK1, SH3GL1, NIPAL1, ZNF470, EZH2, RABEP2, STAT2, EXOC6,
FBXO7, STARD4, PCYT2, MSL2, ARHGAP45, HMBS, DERL1, DAW1, ANKH, LPCAT3, AAGAB, ALAS1, ALG12, GTF2H5, WDR45B, GANAB, DNAJB11, DCAF8L2, MORF4L1, KATNIP, PGLS, INIP, ADAM21, KRTAP9-8, VTI1A,
SAFB2, IFT56, BRWD1, ABHD18, DDX31, CNEP1R1, PACS1, SCAF4, ACSL4, LTAP1, PDSS2, RUSF1, IRF4, SLF2, MISP, RER1, B3GNT2, MAP3K20, MPDU1, TMEM38B, GNG11, GTF2I, LEMD3, TMEM156, BCL2,
EIPR1, HOXB3, NCOA3, MBIP, INPP5K, SH3GL2, ATRX, SUPT7L, PML, C1GALT1, ERMP1, DHX29, GALNT13, HACD2, KRTAP9-1, ATXN2L, PKNOX1, ZNF608, TNFRSF21, OR2AT4, LARGE1, SPDYA, FNIP1, CENPQ, PHF6,
TAF11, TXNL1, AGPS, OR2V1, COX15, FAM114A2, ZNF280C, MAPK14, CCNT1, MNT, PATZ1, CREBBP, GGA2, CDC50A, ATG9A, WDR20, SMG9, ZRANB1, KLF13, ZNF382, USP32, FAM13C, MON2, MOGS, PDIA6,
ZBTB44, MYSM1, USP33, CSTF2T, OR10A7, FBXO44, CRAMP1, OR4A16, PLK3, NONO, SLC25A1, DCAF4L2, FLI1, USP22, ABCD2, CLIP4, ITCH, FOXD4L5, RLF, TAOK1, FH, COQ3, TMEM135, CTDSPL2, PDXK,
LZIC, GALE, SDF2, PDE3A, GPS2, BPI, NSFL1C, RAB5C, ATP5MGL, CYSLTR2, RFPL1, MAP2K6, MICOS13, TPGS1, SCAMP2, FGD3, WFDC5, UQCC1, COQ7, HOOK3, EMC2, RAB3GAP2, PPCDC, IWS1, RAB3GAP1,
LRP8, UROS, SP1, TSC1, CISD1, UBN1, ATF1, CAPN3, RAB21, SRM, EMC6, FGF7, PDHA1, CFAP221, PLEKHN1, SLC35A2, STK38, SDHAF1, DCPS, HTR3C, OR52E8, PAGR1, SMPD4, LEF1, MYB,
C2CD4A, JADE2, PLAGL2, ALG8, SRRD, GYPE, PGRMC2, SPCS1, CPOX, DPM1, SUPT20H, NR2C2, MBNL1, LEO1, NPTX2, RBM26, DEFB114, GFRA2, TSPYL1, SLC33A1, CCDC134, PDLIM1, HDAC8, CLPTM1L, H2BC1,
MOCS2, SCO1, CALB2, SLC25A19, OR5V1, SLC31A1, PSMF1, WDR59, OR10G4, ARHGAP30, CCDC22, CABP1, TRAF3, OR5T3, METTL5, KLHDC3, GPR15LG, ZC3H4, MGAT2, OR2B3, MED13L, BLNK, MINAR2, CST5, TLNRD1,
RNF223, DAB1, AK2, GNPTAB, ARL5B, RB1CC1, WNT1, MDH2, UBE2G2, PET117, RAB18, FDFT1, FBXO11, STK11, RAD18, SLC28A1, CYP2F1, OR6C75, CYLD, PBRM1, MRPL42, G6PD, GAPVD1, LIPT1, SLC8A1,
ALDH18A1, MDM4, DND1, COMMD6, MED15, MIB1, NDRG3, TFEC, DERL2, HLA-DOA, GSR, AQP2, IKZF3, RBM15, SYDE1, ZNF865, ADGRG4, ASIC2, SLC20A1, CD86, KGD4, TSC2, ARNT, GPX1, PTPRO,
SHISAL2A, DPH6, CTSA, CSK, MYOCD, DAAM2, CCDC32, SLC26A11, MTA2, ABHD11, DPH2, CCND3, GCSAML, SOBP, MANF, EED, COG5, CBFB, EMC10, IFNA21, POTEF, COX16, FAABTP, FBXL20, TMEM209,
ACOT7, SIRPD, FUS, OR52N1, KCNH7, TGFBR1, ZEB2, ITGB1BP1, PAN3, ATXN7L2, CHTOP, CAB39, RTL6, EZH1, DPM3, SCAMP3, UBE2Q1, CEP43, SKIDA1, AZIN1, OTUB1, CMTM6, RNASEH2A, TMEM41B, MGAT1,
RNASEH2C, DDX50, BTK, MAGT1, PIERCE1, IFT81, DOK6, PDHB, ARHGEF35, OR8J1, FOXD2, SCAF1, TSC22D1, OR6C1, PPM1D, CSNK1D, C1orf52, ZNF141, TRIM42, PQBP1, IGSF9B, OR8A1, ZBTB24, SDR42E1, OR1L1,
CALR3, DAXX, CMYA5, WASHC3, SLC10A7, PMM2, TMEM276, RTCA, SERF2, ORM2, ZW10, DPM2, STT3A, MATR3, KISS1, ABHD5, SAR1A, ATP2B1, GABRB3, MMGT1, GPT2, RABIF, ARHGAP32, CNOT4, EXOC2,
ATP1B3, PRDX1, KRT15, RAD51B, PEAK1, ATAD1, RBFA, COA6, IDI1, DOLK, FKBP1A, ATXN7L3, RAB11B, KPNA2, ADAMTS20, FOXK1, SIGIRR, SLC35A1, TAS2R10, ZNF268, PTAR1, SDHA, LDLR, NFYA, HCCS,
SLC5A3, SECISBP2, EXOC4, IMMP1L, LGR5, CEACAM21, PI4KB, ALG6, COG6, CHCHD3, MTCH2, XRCC4, YTHDF2, HSPB1, MESD, FEM1B, KMT2B, CHKA, HNRNPA2B1, ZNF808, ANO9, TADA1, POLG, CMTR2, LRRC59,
LRRD1, MTMR9, ATAD3A, MTF1, PHF8, C19orf25, DNAJA4, WFDC10A, PPCS, DPEP1, NMNAT1, WDR37, LYSET, TEX46, UGP2, C2orf68, ADIG, KRT31, CARS2, WDR6, PDSS1, WASF1, KIF21A, TSHZ1, SETD2,
CSRNP3, DPH1, CMIP, STAT5A, SPHK2, MLPH, RAB11FIP5, CISD3, PLPPR1, SPG11, UQCC2, COQ5, OR4K15, HDLBP, NANS, PNMA1, DENND6A, NCK1, TM9SF2, C22orf15, OR8B2, C1orf174, COA3, TEDC2, LMAN2,
ATAD3C, TBC1D8B, DEPDC5, UBE3A, NHLH2, UVRAG, AQP5, CCL4, TEDC1, VPS53, MANBAL, SYNCRIP, PTDSS1, DDX39A, STOX1, KDM4B, ZNF143, FGR, IGSF8, DLD, PBX2, ACD, COL10A1, VPS50, CYB5B,
FAR1, H2BC26, SOX12, OXSM, COG7, COQ10A, MMUT, PDE6G, COX10, ECI1, FLCN, NPEPPS, LPCAT4, SERP1, SDHAF3, PMP2, LELP1, RNF208, EGR2, DARS2, CA9, KDM1A, MRPS15, TMEM242, GLB1L,
USP17L10, NCKAP1L, TRNAU1AP, HSD17B12, SEC62, DTD1, CARM1, ELOF1, GET4, GALR2, GMEB2, HOXA2, JMJD8, E2F5, OR51G2, NUFIP2, ZNF292, SUGP2, MIPEP, TAF5L, TRIM28, L2HGDH, PEX2, GALK1, POT1,
EPB41, UQCR10, LDAF1, APEX2, GPATCH2L, KRT222, KLF16, POGZ, NME7, PEX13, DHODH, ZNF235, PIK3R1, IL23R, MTHFD1, ALG5, KPLCE, CBLN4, AHR, NUDT14, CHRNA1, ARL2BP, ZNF214, CDS2, CPSF7,
SLC25A26, SLC39A9, CDKL4, MIOS, OR6C2, UNK, SUPT3H, PPP1R16B, CSNK2A1, HDAC5
